GO term: positive regulation of protein folding
Species: Mus musculus
Database: Gene Ontology annotations
Description: Any process that activates or increases the frequency, rate or extent of protein folding.
Identifier: GO:1903334
Synonyms: up regulation of protein folding; up-regulation of protein folding; upregulation of protein folding
Parent terms: is a positive regulation of cellular process; is a regulation of protein folding
Regulates: positively regulates protein folding
Child terms with annotated genes: positive regulation of protein refolding (2)
Aspect: biological process
Evidence codes: IEA electronic annotation; IMP mutant phenotype; ISO sequence orthology

Genes annotated directly (5):
- Pdia3 (protein disulfide isomerase associated 3): involved in, ISO
- Pdia4 (protein disulfide isomerase associated 4): involved in, ISO
- Dnajb1 (DnaJ heat shock protein family (Hsp40) member B1): involved in, IEA; ISO
- Pofut2 (protein O-fucosyltransferase 2): involved in, IEA; ISO
- Grn (granulin): involved in, IMP PMID:27789271

Further genes annotated to more specific terms (2):
Naa10, Hspa8
